subacute thyroiditis
Homo sapiens, Harmonizome dataset DISEASES Text-mining Gene-Disease Association Evidence Scores

Set type: disease
Association: gene-disease associations from automated text-mining of biomedical literature
Measurement: association by text-mining

Genes (33):
TG, TRH, WEE2, LNP1, DBR1, TPO, SERPINA7, TSHR, CRP, UACA, TRIO, CD226, ALPG, ALPP, ALPL, SERPINA6, HLA-C, CALCA, IFNA1, IL6, GRHL1, ACOT7, DYNLT1, NAA50, CASQ2,
SHBG, CASQ1, GHSR, PDGFB, CA1, PRSS3, TNFRSF1B, SMUG1
